Organism: Homo sapiens
Source: MSigDB 2026.2.Hs, GO biological process

Members (165):
AGFG1 AKAP8L ALKBH5 ALYREF ARC ATM ATR ATXN2 BICD1 CASC3 CCT2 CCT3 CCT4 CCT5 CCT6A CCT7 CCT8 CETN2 CETN3 CHTOP CKAP5 CPSF6 CRYZL1 DCP2 DDX19A
DDX19B DDX25 DDX39A DDX39B DHX36 DHX9 DKC1 EIF4A3 EIF4E ENY2 ERH EXOSC10 FBL FERRY3 FMR1 FXR1 FXR2 FYTTD1 GATD1 GLE1 HHEX HNRNPA1 HNRNPA2B1 HNRNPAB HNRNPU
IGF2BP1 IWS1 KHDRBS1 KIF5C KPNB1 LUZP4 MAGOH MAGOHB MCM3AP MEX3D MRPL18 NAF1 NCBP1 NCBP2 NCBP2L NCBP3 NEAT1 NHP2 NOP10 NOP58 NPAP1 NRDE2 NSUN2 NUP107 NUP133
NUP153 NUP155 NUP160 NUP188 NUP214 NUP62 NUP85 NUP88 NUP93 NUP98 NXF1 NXF2 NXF2B NXF3 NXF5 NXT1 NXT2 PABPN1 PARN PCID2 PEG10 PHAX PIH1D1 PNPT1 POLDIP3
POM121 POM121B POM121C POM121L2 PPP1R21 PRPF6 PUM2 QKI RAE1 RAN RBFOX1 RBM15B RBM33 RBM8A RFTN1 RTRAF RUVBL1 RUVBL2 SARNP SEM1 SETD2 SHQ1 SIDT1 SIDT2 SLBP
SMG1 SMG5 SMG6 SMG7 SNUPN SRSF3 SSB STAU1 STAU2 TBCK TCP1 TERF1 TGFBR2 THOC1 THOC2 THOC3 THOC5 THOC6 THOC7 TOMM20 TOMM20L TPR TST UPF1 UPF2
WNK1 WRAP53 XPO1 XPO5 XPOT YBX1 YTHDC1 ZC3H11A ZC3H11B ZC3H11C ZC3H11D ZFP36 ZFP36L1 ZNF385A ZNHIT6

Set: GOBP_RNA_LOCALIZATION
RNA localization
Exact source: GO:0006403
